microRNA set: NCOA1
Species: Homo sapiens
Database: miEAA, miRTarBase mature

microRNAs (16):
hsa-let-7d-5p, hsa-miR-7853-5p, hsa-miR-105-5p, hsa-miR-519d-5p, hsa-miR-6885-3p, hsa-miR-6772-3p, hsa-miR-22-3p, hsa-miR-889-5p, hsa-miR-3158-5p, hsa-miR-129-5p, hsa-miR-6762-3p, hsa-miR-548e-5p, hsa-miR-3185, hsa-miR-647, hsa-miR-604, hsa-miR-34a-5p
